ALK2 signaling events
Homo sapiens, Harmonizome dataset PID Pathways

Link: http://public.ndexbio.org/#/network/43d0451b-6187-11e5-8ac5-06603eb7f303
Set type: pathway
Association: protein-pathway associations from curated pathways
Measurement: association by literature curation

Genes (11):
- ACVR1 (activin A receptor type 1)
- AMH (anti-Mullerian hormone)
- AMHR2 (anti-Mullerian hormone receptor type 2)
- BMP7 (bone morphogenetic protein 7)
- BMPR2 (bone morphogenetic protein receptor type 2)
- FKBP1A (FKBP prolyl isomerase 1A)
- SMAD1 (SMAD family member 1)
- SMAD4 (SMAD family member 4)
- SMAD5 (SMAD family member 5)
- SMAD9 (SMAD family member 9)
- TLX2 (T cell leukemia homeobox 2)
